Herpesviridae Infections
Mus musculus, Rat Genome Database disease ontology annotations

Virus diseases caused by the HERPESVIRIDAE.

Identifier: DOID:9002834
Synonyms: Herpesviridae Infection; Herpesviridae infectious disease; Herpesvirus Infection; Herpesvirus Infections
Parent terms: is a DNA Virus Infections
Child terms with annotated genes: Bell's palsy (1); Epstein-Barr virus infectious disease (41); herpes simplex (64); Kaposi's sarcoma (7); Varicella Zoster infection (5); Cytomegalovirus Infections (33)
Evidence codes: IEP expression pattern; IMP mutant phenotype; ISO sequence orthology

Genes annotated directly (11):
- Nectin1 (nectin cell adhesion molecule 1): ISO from CTD PMID:10932188
- Ripk3 (receptor-interacting serine-threonine kinase 3): IMP PMID:31985117
- Scn8a (sodium channel, voltage-gated, type VIII, alpha): ISO from CTD PMID:23382806
- C3 (complement component 3): IMP PMID:12196286
- Cd1d1 (CD1d1 antigen): exacerbates, IMP PMID:19414797
- H13 (histocompatibility 13): treatment, IMP PMID:24768597; IMP PMID:31511378
- Ccr2 (C-C motif chemokine receptor 2): IMP PMID:18187693
- Cd46 (CD46 antigen, complement regulatory protein): ISO PMID:19456309
- Scn9a (sodium channel, voltage-gated, type IX, alpha): ISO from CTD PMID:23382806
- Ccl5 (C-C motif chemokine ligand 5): IEP PMID:18768196
- Atm (ataxia telangiectasia mutated): ameliorates, IMP PMID:22993144; IMP PMID:28701397

Further genes annotated to more specific terms (132):
- A4galt (alpha 1,4-galactosyltransferase)
- Ace (angiotensin I converting enzyme)
- Aicda (activation-induced cytidine deaminase)
- Apoe (apolipoprotein E)
- Aqp4 (aquaporin 4)
- Arid1a (AT-rich interaction domain 1A)
- Bbc3 (BCL2 binding component 3)
- Bcl2 (B cell leukemia/lymphoma 2)
- Bcl2l2 (BCL2-like 2)
- Bptf (bromodomain PHD finger transcription factor)
- Btk (Bruton agammaglobulinemia tyrosine kinase)
- Calca (calcitonin/calcitonin-related polypeptide, alpha)
- Calcr (calcitonin receptor)
- Calr (calreticulin)
- Ccl2 (C-C motif chemokine ligand 2)
- Ccl20 (C-C motif chemokine ligand 20)
- Ccl21a (C-C motif chemokine ligand 21 (serine))
- Ccl3 (C-C motif chemokine ligand 3)
- Ccr5 (C-C motif chemokine receptor 5)
- Ccr6 (C-C motif chemokine receptor 6)
- Cct6b (chaperonin containing TCP1 subunit 6B)
- Cd163 (CD163 antigen)
- Cd274 (CD274 antigen)
- Cd40 (CD40 antigen)
- Cd40lg (CD40 ligand)
- Cd68 (CD68 antigen)
- Cd79b (CD79B antigen)
- Cd8a (CD8 subunit alpha)
- Cx3cr1 (C-X3-C motif chemokine receptor 1)
- Cxcl10 (C-X-C motif chemokine ligand 10)
- Cxcr3 (C-X-C motif chemokine receptor 3)
- Dock8 (dedicator of cytokinesis 8)
- Eif2ak2 (eukaryotic translation initiation factor 2-alpha kinase 2)
- F2 (coagulation factor II)
- Fas (Fas cell surface death receptor)
- Fasl (Fas ligand)
- Fgf2 (fibroblast growth factor 2)
- Fgfr2 (fibroblast growth factor receptor 2)
- Foxp3 (forkhead box P3)
- Ftcd (formiminotransferase cyclodeaminase)
- Gdnf (glial cell line derived neurotrophic factor)
- Gna13 (guanine nucleotide binding protein, alpha 13)
- Gstm1 (glutathione S-transferase, mu 1)
- Gstt1 (glutathione S-transferase, theta 1)
- H2-Eb1 (histocompatibility 2, class II antigen E beta)
- H2-M2 (histocompatibility 2, M region locus 2)
- H2-M3 (histocompatibility 2, M region locus 3)
- H2-Q4 (histocompatibility 2, Q region locus 4)
- Id3 (inhibitor of DNA binding 3)
- Ido1 (indoleamine 2,3-dioxygenase 1)
- Ifnar1 (interferon (alpha and beta) receptor 1)
- Ifnb1 (interferon beta 1, fibroblast)
- Ifng (interferon gamma)
- Igf2bp1 (insulin-like growth factor 2 mRNA binding protein 1)
- Il10 (interleukin 10)
- Il17d (interleukin 17D)
- Il18 (interleukin 18)
- Il1b (interleukin 1 beta)
- Il1rl1 (interleukin 1 receptor-like 1)
- Il1rn (interleukin 1 receptor antagonist)
- Il2 (interleukin 2)
- Il21 (interleukin 21)
- Il23a (interleukin 23, alpha subunit p19)
- Il27 (interleukin 27)
- Il3 (interleukin 3)
- Il33 (interleukin 33)
- Il4 (interleukin 4)
- Il5 (interleukin 5)
- Il6 (interleukin 6)
- Irf3 (interferon regulatory factor 3)
- Irf5 (interferon regulatory factor 5)
- Irf9 (interferon regulatory factor 9)
- Itgb2 (integrin beta 2)
- Kdr (kinase insert domain protein receptor)
- Klrk1 (killer cell lectin-like receptor subfamily K, member 1)
- Lta (lymphotoxin A)
- Magt1 (magnesium transporter 1)
- Mbl1 (mannose-binding lectin (protein A) 1)
- Mbl2 (mannose-binding lectin (protein C) 2)
- Mir146 (microRNA 146)
- Mir21a (microRNA 21a)
- Mir23b (microRNA 23b)
- Mllt11 (myeloid/lymphoid or mixed-lineage leukemia; translocated to, 11)
- Mmp2 (matrix metallopeptidase 2)
- Mmp9 (matrix metallopeptidase 9)
- Mthfr (methylenetetrahydrofolate reductase)
- Myc (Myc proto-oncogene, bHLH transcription factor)
- Ncr1 (natural cytotoxicity triggering receptor 1)
- Nectin2 (nectin cell adhesion molecule 2)
- Nfe2l2 (nuclear factor, erythroid derived 2, like 2)
- Nfkbia (nuclear factor of kappa light polypeptide gene enhancer in B cells inhibitor, alpha)
- Palb2 (partner and localizer of BRCA2)
- Pbx1 (pre B cell leukemia homeobox 1)
- Pcx (pyruvate carboxylase)
- Pdcd1 (programmed cell death 1)
- Pik3cg (phosphatidylinositol-4,5-bisphosphate 3-kinase catalytic subunit gamma)
- Pik3r1 (phosphoinositide-3-kinase regulatory subunit 1)
- Ppia (peptidylprolyl isomerase A)
- Pten (phosphatase and tensin homolog)
- Rag1 (recombination activating 1)
- Ren1 (renin 1 structural)
- Ret (ret proto-oncogene)
- Rnasel (ribonuclease L (2', 5'-oligoisoadenylate synthetase-dependent))
- Rpl30 (ribosomal protein L30)
- Sall3 (spalt like transcription factor 3)
- Samhd1 (SAM domain and HD domain, 1)
- Selp (selectin, platelet)
- Sh2d1a (SH2 domain containing 1A)
- Smarca4 (SWI/SNF related, matrix associated, actin dependent regulator of chromatin, subfamily a, member 4)
- Snora31 (small nucleolar RNA, H/ACA box 31)
- Sod2 (superoxide dismutase 2, mitochondrial)
- Stat1 (signal transducer and activator of transcription 1)
- Stat2 (signal transducer and activator of transcription 2)
- Stat4 (signal transducer and activator of transcription 4)
- Sting1 (stimulator of interferon response cGAMP interactor 1)
- Tbk1 (TANK-binding kinase 1)
- Tcf20 (transcription factor 20)
- Tcf3 (transcription factor 3)
- Ticam1 (TIR domain containing adaptor molecule 1)
- Tlr2 (toll-like receptor 2)
- Tlr3 (toll-like receptor 3)
- Tlr4 (toll-like receptor 4)
- Tlr9 (toll-like receptor 9)
- Tnf (tumor necrosis factor)
- Tnfrsf1a (tumor necrosis factor receptor superfamily, member 1a)
- Traf3 (TNF receptor-associated factor 3)
- Trp53 (transformation related protein 53)
- Trp73 (transformation related protein 73)
- Unc93b1 (unc-93 homolog B1, TLR signaling regulator)
- Vcp (valosin containing protein)
- Vwf (Von Willebrand factor)
- Was (Wiskott-Aldrich syndrome)
